Disease: mitochondrial complex IV deficiency nuclear type 19
Species: Homo sapiens
Database: Rat Genome Database disease ontology annotations
Description: A COX deficiency, benign infantile mitochondrial myopathy that has material basis in homozygous mutation in the PET117 gene on chromosome 20p11.23.
Identifier: DOID:0070504
Synonyms: MC4DN19
Parent terms: is a autosomal recessive disease; is a COX deficiency, benign infantile mitochondrial myopathy
Evidence codes: IAGP association of genotype and phenotype

Genes annotated directly (1):
- PET117 (PET117 cytochrome c oxidase chaperone): IAGP from OMIM
